# EYA1

Organism: Homo sapiens
Source: Harmonizome dataset DEPOD Substrates of Phosphatases
Set type: phosphatase
Association: substrate-phosphatase associations from curation of literature and protein informatics databases
Measurement: association by data aggregation

EYA transcriptional coactivator and phosphatase 1. This gene encodes a member of the eyes absent (EYA) family of proteins. The encoded protein may play a role in the developing kidney, branchial arches, eye, and ear. Mutations of this gene have been associated with branchiootorenal dysplasia syndrome, branchiootic syndrome, and sporadic cases of congenital cataracts and ocular anterior segment anomalies. A similar protein in mice can act as a transcriptional activator. Alternatively spliced transcript variants have been identified for this gene. [provided by RefSeq, Dec 2013] (NCBI Entrez Gene Database, 2138)

Genes (2):
H2AX POLR2A

Link: http://www.koehn.embl.de/depod/showp.php?gene=EYA1
